Organism: Homo sapiens
Source: MSigDB 2026.2.Hs, miRDB microRNA targets

Members (54):
REV3L, RBM14, EDEM1, MPZL1, SFMBT1, DYNC1LI2, SHOC2, MTNAP1, PTPRT, PTPRU, MPPED2, BORA, TASP1, RNF187, EZH1, CXXC4, DMRTC1B, TGFB3, TSHZ1, NR3C2, KALRN, THAP1, ARID3B, ANKS1A, FAM53A,
BRD2, CPSF7, SORCS3, PTGES3, RUMY1, C1orf159, CASQ1, SBNO1, RAG1, FAM221B, BRD10, TRIM5, TRABD2B, SLC38A12, ARL6IP6, RUMY2, AIDA, RUMY4, RIMS3, B4GALNT1, BTRC, SLC35A3, DEFB132, RUMY3, TENM3,
IL6R, TNFRSF10D, CTTNBP2, DMRTC1

Gene set: MIR3189_5P
Genes predicted to be targets of miRBase v22 microRNA hsa-miR-3189-5p in miRDB v6.0 with MirTarget v4 prediction scores > 80 (high confidence targets).
Publication: PMID 31504780
